PRDM13 (PR/SET domain 13)
Homo sapiens, ChEA3, GTEx co-expression library

Content: the 300 genes whose expression follows the factor's most closely across GTEx samples

Co-expressed genes (299):
CD70, SLAMF1, LINC01307, CSTF3-DT, LINC00158, IRF4, LRP8-DT, MIR3681HG, IL4I1, TNFRSF13B, TLR7, LTA, BFSP2, SLAMF7, EBI3, CD48, GPR15, MIR3142HG, BTLA, HMSD, MIR155HG, TMEM277P, RUMY4, TNFRSF17, CD80,
POU2AF1, BCAS4, LINC02539, HMX2, CLECL1, P2RY10, TNFRSF8, TNFSF9, TEX9, PNOC, IL21R, XXYLT1-AS2, CLEC17A, LY75, GCSAM, FCER2, TNF, OAS2, FAM111B, LGALS14, PAX5, TNFSF11, PIK3CD-AS2, IFNA2, RUMY2,
MCOLN2, PIF1, CCNI2, MCM2, LINC01056, PLEKHG7, VASH2, LPXN, IL9R, IKZF3, HMX3, PMAIP1, LINC01572, MND1, IFIH1, STAP1, LINC01694, GPR55, NEUROG2, HLA-DQA1, RAD54B, TCL1A, OFCC1, FAM215A, NFKBIE,
CD226, EED, HMHB1, SEMA7A, LINC01675, HELLS, TLR10, CCDC26, SPN, GSDME, CENPM, ZNF724, LINC00996, TMSB4X, BLNK, FCRLA, KCNQ5-IT1, LINC01732, ZNF878, GLYATL1B, TSPAN33, E2F7, ESCO2, ATAD5, MAD2L1,
PAICS, NUSAP1, MTFR2, CCR8, SGO1, DEPDC1B, TRAF3, EML2-AS1, IKZF2, PPAT, TYMS, ORC6, ZNF318, AGPAT5, CENPH, TLK1, LINC01749, EIF2AK2, RUMY1, RFC3, BUB1, B3GNT2, XRCC2, WDFY4, BORA,
AICDA, RNGTT, IRF5, EAF2, MYBL2, LINC01033, RAN, TEC, TTF2, SCARNA9, DTL, ZNF695, DLGAP4-AS1, IFI44L, RAD51AP1, CD40, CCR7, CLNK, STAT1, AURKB, GAPDH, OR6S1, CPOX, POLQ, MKI67,
MIR5195, EME1, CCT8, PCNA, ETV3L, WNT10A, NEK6, RFX3-DT, RHEBL1, GINS2, BRCA2, SNX25, CLEC2D, KIF2A, ANGPTL6, LINC03040, TIFA, RRM2, SCIMP, RASGRP3, HLA-DPB2, STIL, NCAPD2, VRK1, SNRPD1,
WDHD1, IL23R, HVCN1, ENO1, APOBEC3H, LINC02090, ZCCHC7, LINC01215, RPA3, OAS3, PARP1, AP1S3, CD79A, SH3KBP1, NUP210, MIXL1, TEDC2, SASS6, FFAR1, PCLAF, SAILR, ORC1, FEN1, TMPO, OR2G6,
TNFRSF13C, NCAPH, PLCG2, CENPA, ERH, PGK1, PGAM1, SKA1, CDT1, TRAF1, CDK1, SEPTIN6, NCR2, EXO1, OCSTAMP, TTC41P, CENPK, NCAPG, KIFC1, EDEM1, MX1, LACTB2-AS1, SPIB, HMMR, BFSP2-AS1,
BUB1B, SLAMF6, APELA, PRPSAP2, SPC25, TMEM156, PARPBP, GINS4, FBXO5, ANKRD33B, SMC2, ENTPD1, CALHM3, ZWINT, BUB3, UBL7-DT, LINC-ROR, ZC3H12D, ALG10, LINC00471, TMEM131L, PRIM1, DLGAP5, HMGB2, LINC00426,
OSTN-AS1, RAD54L, LINC01058, UBE2T, CBX5, CBX3, MAP4K1, HJURP, IRAG2, FANCB, RFC4, CDCA8, DNA2, APOBEC3G, FAM30A, OGFRP1, TRIM61, POLR3K, HLA-DRA, PI4K2B, KIF14, POU2F2, LMNB1, HASPIN, BRI3BP,
CCNF, ASF1B, USP18, SET, CDC42SE2, CD27, TMED8, CHEK1, OR2T3, KIF11, ZGRF1, ZFP69B, C4orf46, AHRR, UBE2J1, PGBD4, TIPIN, LINC01258, BLM, WDR76, RAB39A, TOPBP1, RMI2, NUP62
